reactive arthritis
Rattus norvegicus, Alliance of Genome Resources disease annotations

An arthritis that is an autoimmune disease which develops due to an infection located elsewhere in the body.

Identifier: DOID:6196
Synonyms: Fiessinger Leroy Reiter syndrome; post-bacterial arthropathy; postdysenteric arthropathy; Post Infectious Arthritis; Postinfectious Arthritis; Reiter's Disease
Parent terms: is a autoimmune disease of musculoskeletal system; is a spondyloarthropathy; is a primary immunodeficiency disease; is a septic arthritis
Evidence codes: IEA electronic annotation

Associated genes (15):
- Cyp1a1 (cytochrome P450, family 1, subfamily a, polypeptide 1): implicated via orthology, IEA based on CYP1A1 (Hsa)
- H2-m10.6l (histocompatibility 2, M region locus 10.6 like): implicated via orthology, IEA based on HLA-B (Hsa)
- RT1-A1 (RT1 class Ia, locus A1): implicated via orthology, IEA based on HLA-B (Hsa)
- RT1-A2 (RT1 class Ia, locus A2): implicated via orthology, IEA based on HLA-B (Hsa)
- RT1-CE1 (RT1 class I, locus1): implicated via orthology, IEA based on HLA-B (Hsa)
- RT1-CE11 (RT1 class I, locus CE11): implicated via orthology, IEA based on HLA-B (Hsa)
- RT1-CE14 (RT1 class I, locus CE14): implicated via orthology, IEA based on HLA-B (Hsa)
- RT1-CE16 (RT1 class I, locus CE16): implicated via orthology, IEA based on HLA-B (Hsa)
- RT1-CE2 (RT1 class I, locus CE2): implicated via orthology, IEA based on HLA-B (Hsa)
- RT1-M10-ps4 (RT1 class I, locus M10, pseudogene 4): implicated via orthology, IEA based on HLA-B (Hsa)
- RT1-M2 (RT1 class Ib, locus M2): implicated via orthology, IEA based on HLA-B (Hsa)
- RT1-S3 (RT1 class Ib, locus S3): implicated via orthology, IEA based on HLA-B (Hsa)
- Sod2 (superoxide dismutase 2): implicated via orthology, IEA based on SOD2 (Hsa)
- Tap1 (transporter 1, ATP binding cassette subfamily B member): implicated via orthology, IEA based on TAP1 (Hsa)
- Tap2 (transporter 2, ATP binding cassette subfamily B member): implicated via orthology, IEA based on TAP2 (Hsa)
